# protein retention in ER lumen

Organism: Xenopus tropicalis
Source: Gene Ontology annotations
Aspect: biological process
Evidence codes: IBA biological aspect of ancestor; IEA electronic annotation

The retention in the endoplasmic reticulum (ER) lumen of soluble resident proteins. Sorting receptors retrieve proteins with ER localization signals, such as KDEL and HDEL sequences or some transmembrane domains, that have escaped to the cis-Golgi network and return them to the ER. Abnormally folded proteins and unassembled subunits are also selectively retained in the ER.

Genes annotated directly (4):
- kdelr1 (KDEL endoplasmic reticulum protein retention receptor 1): acts upstream of or within, IEA | involved in, IBA
- kdelr2 (KDEL endoplasmic reticulum protein retention receptor 2): acts upstream of or within, IEA | involved in, IBA
- kdelr3 (KDEL endoplasmic reticulum protein retention receptor 3): acts upstream of or within, IEA
- rer1 (retention in endoplasmic reticulum sorting receptor 1): involved in, IBA

Identifier: GO:0006621
Parent terms: is a maintenance of protein localization in endoplasmic reticulum
